# regulation of nitrogen utilization (GO:0006808)

Organism: Mus musculus
Source: miEAA, GO Annotations indirect mature

microRNAs (26):
mmu-miR-1187, mmu-miR-15a-5p, mmu-miR-16-5p, mmu-miR-181a-5p, mmu-miR-1904, mmu-miR-195a-5p, mmu-miR-204-5p, mmu-miR-210-3p, mmu-miR-23a-3p, mmu-miR-27a-3p, mmu-miR-3098-3p, mmu-miR-3105-3p, mmu-miR-340-5p, mmu-miR-34a-5p, mmu-miR-429-3p, mmu-miR-449a-5p, mmu-miR-466a-5p, mmu-miR-466d-5p, mmu-miR-466e-5p, mmu-miR-466i-5p, mmu-miR-466k, mmu-miR-466l-5p, mmu-miR-466p-5p, mmu-miR-467a-5p, mmu-miR-497a-5p,
mmu-miR-503-5p
